Organism: Homo sapiens
Source: TFLink, small- and large-scale evidence (part 2 of 2)

Targets, continued:
MTMR14, MTMR7, MTO1, MTOR, MTR, MTRES1, MTRFR, MTRNR2L1, MTSS2, MUTYH, MVP, MX2, MXI1, MYADM, MYBPC1, MYC, MYCT1, MYH2, MYH9, MYL11, MYL12A, MYL12B, MYLK, MYLK4, MYNN,
MYO10, MYO18A, MYO1B, MYO1C, MYO1D, MYO1G, MYO5A, MYO9B, MYOCOS, MYOF, MYOM2, MYOM3, MYOZ1, MZB1, MZF1, MZT2B, N4BP1, N4BP2L1, N4BP2L2, NAA16, NAA20, NAA38, NAA40, NAB1, NACA,
NACC1, NACC2, NADK, NAE1, NAGK, NAIF1, NARF, NAT10, NAV3, NBAS, NBDY, NBEAL1, NCAM1, NCAPD2, NCAPG2, NCBP1, NCBP3, NCEH1, NCF2, NCK1, NCKAP1, NCKAP1L, NCLN, NCOA1, NCOA2,
NCOA7, NCOR2, NCSTN, NDFIP1, NDP, NDRG1, NDRG2, NDRG4, NDST2, NDST3, NDUFA11, NDUFA12, NDUFA2, NDUFA6, NDUFA9, NDUFAF4, NDUFAF5, NDUFAF7, NDUFB3, NDUFS1, NDUFS3, NDUFS8, NDUFV1, NDUFV2, NDUFV3,
NECTIN2, NEDD9, NEK3, NEK6, NEK8, NEK9, NELFB, NEMP1, NEMP2, NENF, NEO1, NET1, NEU1, NEURL4, NF1, NFASC, NFAT5, NFATC1, NFATC4, NFE2L1, NFE2L2, NFIA, NFIC, NFKBIA, NFKBIB,
NFKBIL1, NFKBIZ, NFX1, NFYB, NGDN, NHLRC2, NHSL1, NIBAN3, NIF3L1, NIN, NIPAL2, NIPBL, NIPSNAP3A, NKG7, NKIRAS1, NKX3-2, NLK, NLRP12, NLRP2, NLRP3, NME1, NME2, NME3, NME8, NMI,
NMNAT1, NMNAT2, NMRK1, NMT1, NMT2, NNMT, NOA1, NOC3L, NOC4L, NOCT, NOD1, NOL3, NOL4L, NOL8, NOP10, NOP14, NOP58, NOS3, NOTCH1, NOTUM, NOXA1, NPAS1, NPAS2, NPAS3, NPDC1,
NPHP1, NPHP4, NPHS1, NPIPB2, NPM1, NPR1, NPY5R, NR1I2, NR2C1, NR2E1, NR2F1, NR3C1, NR4A2, NRARP, NRBP1, NRDE2, NRG4, NRIP1, NRL, NRSN2, NRXN2, NRXN3, NSL1, NSMAF, NSMCE1,
NSMCE4A, NSMF, NSUN2, NSUN4, NSUN6, NSUN7, NT5C3A, NTAN1, NTMT1, NTNG2, NUAK2, NUBP1, NUBP2, NUCB1, NUCB2, NUDC, NUDT19, NUDT2, NUDT6, NUDT7, NUDT9, NUF2, NUFIP1, NUFIP2, NUMB,
NUMBL, NUP133, NUP153, NUP214, NUP35, NUP37, NUP58, NUP93, NUP98, NUS1, NUSAP1, NUTF2, NUTM1, NXNL2, NYAP1, OAF, OAS1, ODC1, OGA, OGDH, OGFOD2, OGFR, OGFRL1, OGN, OGT,
OIP5, OIT3, OLFM2, OLFM4, OLFML3, OLR1, OOSP2, OPA1, OPTN, OR10H4, OR10X1, OR2Z1, OR4D10, OR4D9, OR4K13, OR51D1, OR6C4, OR6P1, OR9A4, ORAI1, ORC3, ORC4, ORMDL2, ORMDL3, OS9,
OSBP, OSBPL10, OSBPL1A, OSBPL3, OSBPL5, OSBPL7, OSBPL8, OSMR, OSTM1, OTOGL, OTUD3, OTUD4, OTULIN, OTULINL, OXLD1, OXR1, P2RX1, P2RY11, P2RY14, P2RY6, P2RY8, P3H3, P3H4, PAAF1, PABIR1,
PABPC4, PABPN1, PACC1, PAF1, PAFAH2, PAIP2B, PAK6, PALD1, PALLD, PALM, PALM2AKAP2, PAM, PAN3, PANK1, PANK2, PANK3, PANK4, PAOX, PAPOLA, PAPOLG, PAPPA, PAQR7, PAQR9, PARP10, PARP15,
PARP2, PARP6, PARP8, PARPBP, PARVB, PASK, PATL1, PAX5, PAX6, PAX9, PAXBP1, PBX1, PC, PCBD1, PCBP3, PCDH10, PCDH12, PCDH18, PCDH8, PCDHB8, PCDHGC3, PCED1A, PCIF1, PCLAF, PCM1,
PCNX3, PCNX4, PCSK1, PCYT1A, PDCD2, PDCD5, PDCD7, PDE12, PDE4A, PDE4C, PDE6B, PDE7A, PDE8A, PDHX, PDIA2, PDK2, PDP1, PDXK, PDXP, PDZD7, PDZD8, PEAK1, PECR, PEF1, PEG10,
PELI2, PEMT, PER2, PERP, PET117, PEX1, PEX39, PEX5, PEX6, PF4, PFDN6, PFKM, PFN1, PGAM5, PGAP4, PGBD2, PGBD4, PGM1, PGM2L1, PHACTR4, PHB2, PHC2, PHF12, PHF13, PHF19,
PHLDA1, PHLDB2, PHLPP1, PHTF2, PHYHD1, PI4KA, PIAS2, PICALM, PIGC, PIGG, PIGL, PIGP, PIGS, PIGV, PIGX, PIH1D1, PIK3AP1, PIK3C2A, PIK3CA, PIK3CB, PIK3CG, PIK3IP1, PIK3R2, PIK3R3, PIK3R4,
PIKFYVE, PIM2, PIM3, PINLYP, PIPOX, PISD, PITPNM2, PITRM1, PITX1, PKDCC, PKIB, PKM, PKN2, PKNOX1, PKP1, PLA2G5, PLAA, PLAAT3, PLAC8, PLAU, PLCD3, PLCL2, PLCXD2, PLD1, PLD3,
PLD6, PLEK, PLEK2, PLEKHA1, PLEKHA2, PLEKHA8, PLEKHG4, PLEKHG6, PLEKHH1, PLEKHJ1, PLGRKT, PLIN2, PLIN3, PLIN5, PLSCR2, PLXDC1, PLXNB1, PLXNC1, PLXND1, PMEL, PMEPA1, PMF1, PMFBP1, PMM2, PMP22,
PMPCA, PMPCB, PMVK, PNISR, PNKP, PNMA2, PNMA8B, PNN, PNO1, PNPLA6, PNPLA7, PNRC1, POC1B, POC1B-GALNT4, PODXL2, POFUT2, POFUT4, POGLUT1, POGLUT3, POLD4, POLDIP3, POLG2, POLI, POLM, POLQ,
POLR1G, POLR2B, POLR2I, POLR2L, POLR3A, POLR3D, POLR3F, POLR3H, POMT1, POMT2, POT1, POU2AF1, POU2F1, POU2F2, POU6F1, PPA2, PPAN, PPARA, PPARGC1A, PPCDC, PPCS, PPDPF, PPDPFL, PPEF1, PPFIA2,
PPFIA4, PPFIBP2, PPIA, PPIB, PPIG, PPIH, PPIL3, PPIP5K2, PPM1F, PPM1J, PPM1K, PPOX, PPP1CB, PPP1R12B, PPP1R13L, PPP1R15A, PPP1R16B, PPP1R18, PPP1R37, PPP1R3B, PPP1R3D, PPP1R7, PPP1R8, PPP1R9B, PPP2CA,
PPP2R1A, PPP2R5A, PPP2R5B, PPP2R5E, PPP3CC, PPP3R1, PPP4R1, PPP4R3A, PPP6R1, PPP6R3, PPRC1, PPT1, PPT2, PPTC7, PRADC1, PRCC, PRCD, PRDM10, PRDM4, PRDX4, PRDX5, PREP, PREPL, PREX1, PRICKLE4,
PRKAB1, PRKACA, PRKACB, PRKAG2, PRKAR1A, PRKAR2A, PRKAR2B, PRKCE, PRKG1, PRKRA, PRMT1, PRMT2IP, PRMT7, PROCA1, PROM1, PRPF31, PRPF40A, PRPF40B, PRPF6, PRPF8, PRR11, PRR13, PRR14, PRR19, PRR3,
PRRC2B, PRRT1, PRRT2, PRRX2, PRSS12, PRSS27, PRUNE2, PRXL2C, PSAP, PSIP1, PSKH1, PSKH2, PSMA3, PSMA7, PSMB1, PSMB3, PSMB4, PSMB5, PSMB6, PSMB7, PSMC1, PSMC2, PSMD7, PSMD8, PSMD9,
PSME4, PSTPIP1, PTBP1, PTCD1, PTCD2, PTCH1, PTDSS2, PTER, PTGDR, PTGDR2, PTGER1, PTGER4, PTGES3, PTGR3, PTH2, PTK2, PTK2B, PTPA, PTPN22, PTPN5, PTPN6, PTPN9, PTPRG, PTPRN2, PTPRS,
PTRH1, PTRH2, PTS, PUF60, PUM1, PUM3, PURG, PUSL1, PVALB, PWWP2A, PXT1, PYCR3, PYROXD2, QKI, QNG1, QPCT, QSER1, QSOX2, QTGAL, R3HCC1, R3HDM1, RAB10, RAB11B, RAB11FIP1, RAB13,
RAB14, RAB21, RAB29, RAB30, RAB31, RAB37, RAB39A, RAB3A, RAB3C, RAB3GAP1, RAB3GAP2, RAB3IP, RAB43, RAB4B, RAB5A, RAB5B, RAB5IF, RAB6B, RAB7A, RABEP2, RABGAP1, RABGGTB, RABL3, RAD51AP1, RAD51C,
RAD52, RAD54L, RALGAPA1, RALGAPB, RALGDS, RALYL, RAN, RANBP10, RANBP2, RANBP3, RANGAP1, RANGRF, RAP2B, RAPGEF6, RAPH1, RARA, RARB, RARS1, RASA1, RASA2, RASA3, RASAL2, RASAL3, RASD2, RASGEF1B,
RASGEF1C, RASGRP2, RASGRP3, RASGRP4, RASL10A, RAX, RBBP4, RBBP5, RBFOX2, RBL1, RBM14, RBM23, RBM25, RBM27, RBM3, RBM39, RBM4, RBM42, RBM43, RBM48, RBM4B, RBM5, RBM8A, RBP1, RBPJ,
RC3H2, RCAN1, RCCD1, RCOR1, RCSD1, RDH10, RDH11, RDH13, REEP3, REN, RENBP, RERE, RERGL, REST, REV1, RFC1, RFC3, RFC4, RFFL, RFT1, RFX2, RFX3, RFX8, RFXANK, RGCC,
RGL3, RGR, RGS1, RGS10, RGS12, RGS20, RGS3, RGS5, RGS8, RHAG, RHBDD1, RHBDD3, RHBDF1, RHCG, RHEBL1, RHOA, RHOF, RHOH, RHOT1, RHOV, RIBC1, RIC1, RIC8B, RIGI, RIMOC1,
RIOK2, RIOX2, RIPOR3, RIT1, RITA1, RMC1, RMDN1, RMDN3, RMND1, RNASE12, RNASE4, RNASE6, RND2, RND3, RNF11, RNF126, RNF139, RNF144A, RNF170, RNF187, RNF19A, RNF20, RNF207, RNF208, RNF217,
RNF227, RNF38, RNF40, RNF5, RNF6, RNPC3, ROCK1, ROPN1L, RPA2, RPGRIP1, RPGRIP1L, RPL10, RPL11, RPL15, RPL19, RPL21, RPL22, RPL24, RPL27, RPL30, RPL31, RPL34, RPL35A, RPL7, RPL9,
RPLP1, RPN1, RPP38, RPS10, RPS10-NUDT3, RPS11, RPS12, RPS13, RPS15, RPS17, RPS18, RPS19BP1, RPS2, RPS26, RPS27A, RPS29, RPS5, RPS6, RPS6KA1, RPS6KA2, RPS6KA5, RPS6KB1, RPS6KB2, RPS7, RPTOR,
RRAS2, RRM2, RRM2B, RRP7A, RRS1, RSAD1, RSBN1, RSF1, RSPH3, RTCA, RTN4, RUBCN, RUBCNL, RUFY1, RUSC1, RXFP4, RXRG, S100B, S100PBP, S1PR5, SAAL1, SACK1D, SACK1F, SACK1G, SACM1L,
SALL1, SALL4, SAMD10, SAMD11, SAMD14, SAMD5, SANBR, SAP30BP, SAR1A, SARNP, SARS2, SART3, SASH1, SASS6, SAT1, SAT2, SATB1, SBDS, SBF1, SBF2, SBSPON, SCAF8, SCAMP1, SCAMP4, SCD,
SCFD2, SCG5, SCGB2B2, SCML4, SCN2A, SCN4B, SCNM1, SCNN1A, SCRG1, SCRIB, SCRN3, SCRT2, SCTR, SCYL3, SDC2, SDC4, SDE2, SDF2, SDF4, SDHC, SDSL, SEC14L1, SEC23B, SEC23IP, SEC24A,
SEC31A, SECISBP2, SEH1L, SEL1L, SEL1L2, SEL1L3, SELENOH, SELENOK, SELENON, SELENOW, SELL, SELP, SELPLG, SEMA4A, SEMA4B, SEMA4C, SEMA5B, SEMA6A, SEMA6C, SEMG1, SENP6, SEPTIN10, SEPTIN2, SEPTIN6, SEPTIN9,
SERINC1, SERINC3, SERP1, SERPINE3, SERTAD4, SESN2, SET, SETD1B, SETD2, SETD3, SETD5, SETD9, SETDB2, SETMAR, SEZ6, SF1, SF3A2, SF3A3, SF3B5, SFI1, SFR1, SFRP5, SFSWAP, SFT2D1, SFT2D2,
SFTA2, SFTPA2, SGCE, SGIP1, SGK3, SGMS1, SGO1, SGO2, SGSH, SGSM2, SH2B1, SH2B2, SH2D2A, SH2D3C, SH2D6, SH3BGRL, SH3BP1, SH3BP2, SH3GL1, SH3GL3, SH3KBP1, SH3PXD2A, SH3RF1, SH3RF2, SH3TC2,
SH3YL1, SHBG, SHF, SHFL, SHISA6, SHISA7, SHKBP1, SHMT2, SHQ1, SIDT2, SIGLEC15, SIGLECL1, SIL1, SIN3B, SIPA1L1, SIPA1L2, SIRPB1, SIRT4, SIRT6, SIRT7, SIVA1, SKA2, SKAP1, SKAP2, SKIDA1,
SKIL, SKP2, SLA, SLA2, SLAMF1, SLC10A7, SLC12A5, SLC12A8, SLC15A2, SLC15A4, SLC16A10, SLC17A6, SLC1A1, SLC1A4, SLC20A2, SLC22A23, SLC22A25, SLC24A3, SLC25A18, SLC25A19, SLC25A20, SLC25A21, SLC25A23, SLC25A24, SLC25A25,
SLC25A32, SLC25A37, SLC25A40, SLC25A42, SLC25A45, SLC25A51, SLC25A6, SLC26A11, SLC26A2, SLC27A2, SLC29A2, SLC2A1, SLC2A11, SLC2A3, SLC2A4, SLC2A4RG, SLC2A6, SLC30A10, SLC30A5, SLC30A7, SLC33A1, SLC33A2, SLC35A1, SLC35A4, SLC35B1,
SLC35D3, SLC35E4, SLC35F2, SLC35H1, SLC39A13, SLC39A7, SLC39A8, SLC3A2, SLC44A1, SLC4A11, SLC4A8, SLC5A2, SLC5A3, SLC5A4, SLC5A5, SLC60A2, SLC6A2, SLC6A6, SLC7A11, SLC7A2, SLC7A5, SLC7A6, SLC7A6OS, SLC7A7, SLC9A1,
SLC9C2, SLC9D1, SLCO1B3, SLCO5A1, SLFN12, SLX4IP, SMAD1, SMAD2, SMAD3, SMAD6, SMAGP, SMAP1, SMARCA2, SMARCD2, SMARCD3, SMC1A, SMC6, SMG6, SMG7, SMG9, SMIM12, SMIM19, SMIM20, SMIM3, SMIM7,
SMOX, SMPD1, SMPD3, SMPD4, SMURF1, SMYD2, SNAPC4, SNCB, SNIP1, SNPH, SNRNP35, SNRNP70, SNRPA, SNRPD1, SNTB2, SNUPN, SNX1, SNX12, SNX25, SNX29, SNX32, SNX8, SOAT2, SOCS6, SOD2,
SORBS1, SORT1, SOWAHC, SOX1, SOX3, SP1, SP110, SP2, SP3, SP5, SP9, SPAG1, SPAG17, SPAG5, SPAG7, SPAG8, SPAG9, SPART, SPATA17, SPATS1, SPCS1, SPCS2, SPG11, SPG7, SPIN1,
SPIN2A, SPNS1, SPOCD1, SPON2, SPP1, SPPL3, SPRED1, SPRED2, SPRING, SPRY1, SPRYD7, SPSB3, SPTB, SPTBN1, SPTBN4, SPTLC1, SPTLC2, SPTY2D1, SRBD1, SRF, SRGAP3, SRGN, SRMS, SRP54, SRP9,
SRRM1, SRRM3, SRSF10, SRSF11, SRSF3, SRSF7, SRSF9, SSBP1, SSBP2, SSBP3, SSH2, SSH3, SSMEM1, SSR1, ST13, ST18, ST20, ST3GAL5, ST3GAL6, ST6GALNAC2, ST7, STAC, STAG1, STAG3, STAM2,
STAMBP, STAMBPL1, STAP1, STAP2, STARD10, STARD13, STAT3, STAU2, STBD1, STEAP1, STEAP2, STIL, STIM1, STIP1, STK11IP, STK17B, STK25, STK3, STKLD1, STMND1, STOML2, STON2, STPG1, STRA6, STRN,
STRN3, STT3A, STUB1, STX1A, STX6, STXBP2, SUCLG1, SUCNR1, SUDS3, SUFU, SUGP2, SULF2, SULT1C2, SULT6B1, SUMO2, SUN1, SUN2, SUOX, SUPT4H1, SUPT5H, SUPV3L1, SURF1, SURF2, SUSD1, SVIL,
SVOPL, SWAP70, SWSAP1, SYBU, SYF2, SYK, SYNCRIP, SYNGAP1, SYT14, SYT17, SYT5, SYT8, SYVN1, TACC1, TACC2, TACR2, TADA1, TADA3, TAF12, TAF1B, TAF1C, TAF1D, TAF2, TAF6L, TAFA2,
TAGAP, TAL1, TALDO1, TAMM41, TANC1, TAPT1, TASP1, TATDN1, TBC1D10B, TBC1D12, TBC1D13, TBC1D14, TBC1D16, TBC1D17, TBC1D19, TBC1D2, TBC1D22A, TBC1D23, TBC1D31, TBCA, TBCB, TBCCD1, TBCD, TBCE, TBL1X,
TBL1XR1, TBP, TBPL1, TBX18, TBX2, TBX6, TBXA2R, TCEAL8, TCF15, TCF25, TCHP, TCIRG1, TCN1, TCOF1, TCP11, TCTA, TDP1, TDRD7, TDRKH, TEAD1, TEAD4, TECPR1, TECR, TEK, TEN1,
TENM2, TENT4A, TENT5A, TEP1, TERF1, TERT, TESK2, TET2, TEX12, TEX13B, TEX14, TFAP4, TFEB, TFPT, TGFB1, TGFB2, TGFBR3L, TGIF1, TGIF2, TGIF2-RAB5IF, TGM6, TGS1, THADA, THAP1, THAP3,
THAP4, THAP6, THAP9, THEM4, THEM6, THEMIS2, THNSL2, TIAL1, TICAM2, TICRR, TIGD2, TIMM10, TIMM22, TIMM29, TIMM9, TIMP1, TINF2, TIPARP, TIPE2, TJP1, TJP2, TJP3, TK1, TK2, TKFC,
TLCD1, TLCD3B, TLE1, TLE2, TLE3, TLE4, TLE6, TLK1, TLL2, TLR1, TLR3, TLR6, TLR7, TLX2, TM4SF1, TM9SF1, TM9SF3, TM9SF4, TMA7, TMBIM1, TMBIM4, TMBIM6, TMC1, TMC4, TMCC1,
TMCO1, TMCO6, TMED1, TMED2, TMEM102, TMEM126B, TMEM144, TMEM145, TMEM154, TMEM160, TMEM164, TMEM167B, TMEM168, TMEM170B, TMEM175, TMEM179B, TMEM181, TMEM184B, TMEM185B, TMEM186, TMEM200B, TMEM201, TMEM208, TMEM209, TMEM217,
TMEM223, TMEM225B, TMEM231, TMEM237, TMEM243, TMEM248, TMEM254, TMEM267, TMEM38A, TMEM39A, TMEM43, TMEM60, TMEM62, TMEM63A, TMEM68, TMEM70, TMEM79, TMEM80, TMEM87A, TMEM8B, TMEM9, TMEM91, TMEM94, TMEM97, TMPPE,
TMPRSS15, TMTC3, TMX2, TMX3, TMX4, TNF, TNFAIP1, TNFAIP2, TNFRSF10B, TNFRSF12A, TNFRSF14, TNFRSF17, TNFRSF19, TNFSF9, TNIK, TNIP1, TNKS2, TNPO2, TNRC18, TNRC6B, TNS1, TOB2, TOE1, TOM1L2, TOMM40,
TOMM40L, TOMM5, TOMM70, TOP1MT, TOP2A, TOPORS, TOR1AIP2, TOX2, TP53, TP53BP2, TP53I13, TPCN2, TPM4, TPP1, TPRA1, TRAC, TRAF3IP2, TRAF3IP3, TRAJ16, TRAJ17, TRAJ22, TRAJ23, TRAJ3, TRAJ33, TRAJ34,
TRAJ35, TRAJ40, TRAJ48, TRAJ52, TRAJ59, TRAK1, TRAP1, TRAPPC10, TRAPPC12, TRAPPC14, TRAPPC5, TRAPPC9, TRBJ2-2, TRBJ2-2P, TRBJ2-3, TRBJ2-4, TRBJ2-5, TRBJ2-6, TRBJ2-7, TRBV10-3, TRBV20-1, TRBV6-1, TRBV6-7, TRDJ1, TRDMT1,
TREM1, TRERF1, TRIB2, TRIB3, TRIM35, TRIM38, TRIM41, TRIM58, TRIM67, TRIM72, TRIP10, TRIP12, TRIP13, TRIP4, TRIP6, TRIR, TRMT1, TRMT10C, TRMT112, TRMT13, TRMT44, TRPC4AP, TRPM2, TRUB2, TSC22D3,
TSHZ1, TSKU, TSLIG1, TSLIG3B, TSLIG3C, TSNAXIP1, TSPAN3, TSPAN4, TSPOAP1, TSPYL4, TSR1, TSR2, TSSK3, TSTD2, TSTD3P, TTC1, TTC13, TTC16, TTC19, TTC21B, TTC24, TTC3, TTC31, TTC34, TTC38,
TTC39A, TTC7A, TTC7B, TTC9B, TTC9C, TTF2, TTI2, TTLL1, TTLL11, TTLL7, TTYH2, TTYH3, TUBA1A, TUBA1B, TUBB, TUBB6, TUBD1, TUBGCP6, TUFM, TULP2, TULP4, TUT1, TUT7, TWF2, TWSG1,
TXLNA, TXNDC12, TXNDC17, TXNRD1, TXNRD2, TXNRD3, TYK2, TYR, TYRO3, TYW1, U2SURP, UACA, UBA1, UBA5, UBA6, UBA7, UBAC2, UBALD2, UBAP1, UBASH3B, UBB, UBC, UBE2D2, UBE2E1, UBE2K,
UBE2N, UBE2Q1, UBE2Q2, UBE2R2, UBE2V1, UBE3B, UBE4A, UBFD1, UBQLN1, UBQLN2, UBR4, UBR7, UBTD2, UBXN1, UBXN11, UBXN2A, UBXN4, UCKL1, UCP2, UFD1, UGT3A2, UHRF2, ULBP2, ULK3, ULK4,
UNC13A, UNC45B, UNC5C, UNK, UPB1, UQCC4, UQCRC2, UQCRH, UQCRQ, URB1, URM1, USE1, USP11, USP12, USP15, USP16, USP22, USP25, USP27X, USP3, USP32, USP36, USP4, USP40, USP44,
USP5, USP50, USP6NL, USP7, UTP11, UTP18, UTP25, UTP6, UTS2B, UTS2R, UVRAG, UVSSA, VASP, VAT1, VAV1, VAV3, VCL, VCP, VCPIP1, VCPKMT, VDAC2, VEPH1, VEZT, VGLL3, VIL1,
VIM, VIPAS39, VIRMA, VKORC1, VMA22, VMAC, VMP1, VNN3P, VPREB1, VPREB3, VPS13D, VPS33A, VPS35L, VPS36, VPS37D, VPS45, VPS52, VPS53, VPS9D1, VRK1, VSIG10, VSIR, VSNL1, VSTM2B, VSTM4,
WASF1, WASF3, WASHC3, WBP1, WBP11, WBP1L, WDCP, WDFY4, WDHD1, WDR11, WDR12, WDR25, WDR4, WDR41, WDR46, WDR55, WDR7, WDR70, WDR81, WDR86, WDR89, WDR90, WDR91, WFDC10A, WFDC9,
WHAMM, WHR1, WIPF1, WNK1, WNK3, WNT1, WNT10A, WNT10B, WNT2B, WNT5A, WRAP53, WSB2, WTAP, WWC3, WWOX, WWP1, WWTR1, XKR6, XKR9, XPC, XPNPEP3, XPO1, XPO5, XPO7, XPOT,
XRN2, XRRA1, XTBD1, XXYLT1, XYLT1, YARS1, YEATS2, YES1, YIF1A, YIPF2, YJU2B, YLPM1, YME1L1, YPEL1, YPEL2, YPEL3, YWHAH, YWHAZ, ZACN, ZBTB1, ZBTB10, ZBTB25, ZBTB3, ZBTB32, ZBTB35,
ZBTB40, ZBTB41, ZBTB42, ZBTB7C, ZC3H12D, ZC3H6, ZC3HAV1L, ZCCHC14, ZCCHC2, ZCCHC7, ZCCHC8, ZDHHC15, ZDHHC2, ZDHHC22, ZDHHC4, ZER1, ZFP3, ZFP30, ZFP62, ZFP69, ZFP82, ZFP91, ZFP91-CNTF, ZFPL1, ZFR,
ZFTA, ZFX, ZFYVE26, ZGRF1, ZKSCAN2, ZMIZ1, ZMPSTE24, ZMYND11, ZMYND12, ZMYND19, ZNF10, ZNF100, ZNF101, ZNF117, ZNF12, ZNF124, ZNF136, ZNF138, ZNF140, ZNF142, ZNF143, ZNF16, ZNF17, ZNF174, ZNF181,
ZNF189, ZNF195, ZNF217, ZNF219, ZNF221, ZNF223, ZNF226, ZNF230, ZNF232, ZNF234, ZNF25, ZNF253, ZNF254, ZNF263, ZNF275, ZNF276, ZNF280D, ZNF281, ZNF284, ZNF287, ZNF292, ZNF3, ZNF317, ZNF32, ZNF320,
ZNF331, ZNF335, ZNF337, ZNF33B, ZNF343, ZNF345, ZNF346, ZNF354A, ZNF362, ZNF382, ZNF383, ZNF384, ZNF391, ZNF394, ZNF398, ZNF407, ZNF408, ZNF416, ZNF425, ZNF428, ZNF429, ZNF430, ZNF431, ZNF439, ZNF44,
ZNF440, ZNF441, ZNF442, ZNF443, ZNF451, ZNF473, ZNF480, ZNF485, ZNF486, ZNF487, ZNF490, ZNF493, ZNF503, ZNF506, ZNF510, ZNF514, ZNF518A, ZNF529, ZNF532, ZNF544, ZNF548, ZNF550, ZNF554, ZNF556, ZNF560,
ZNF561, ZNF563, ZNF564, ZNF566, ZNF573, ZNF577, ZNF579, ZNF580, ZNF581, ZNF587B, ZNF605, ZNF607, ZNF609, ZNF616, ZNF622, ZNF627, ZNF630, ZNF646, ZNF66, ZNF668, ZNF669, ZNF670, ZNF670-ZNF695, ZNF674, ZNF675,
ZNF676, ZNF678, ZNF681, ZNF682, ZNF687, ZNF688, ZNF689, ZNF69, ZNF695, ZNF7, ZNF700, ZNF703, ZNF704, ZNF705A, ZNF708, ZNF709, ZNF721, ZNF730, ZNF732, ZNF736, ZNF738, ZNF749, ZNF76, ZNF763, ZNF77,
ZNF770, ZNF771, ZNF774, ZNF775, ZNF783, ZNF785, ZNF786, ZNF787, ZNF788P, ZNF789, ZNF791, ZNF793, ZNF799, ZNF804A, ZNF814, ZNF821, ZNF823, ZNF837, ZNF84, ZNF846, ZNF852, ZNF862, ZNF875, ZNF878, ZNF91,
ZNF92, ZNRF3, ZRANB2, ZRANB3, ZSCAN20, ZSCAN23, ZSCAN25, ZSCAN29, ZSCAN31, ZSCAN32, ZSWIM1, ZSWIM3, ZSWIM4, ZSWIM6, ZSWIM8, ZSWIM9, ZW10, ZXDC, ZYG11A, ZYX, ZZEF1

Transcription factor: MEIS1 (Meis homeobox 1)
